malate-aspartate shuttle
Xenopus laevis, Gene Ontology annotations

The process of transferring reducing equivalents from NADH in the cytosol to the mitochondria via malate. Cytosolic aspartate aminotransferase converts aspartate to oxaloacetate, and cytosolic malate dehydrogenase uses NADH to convert oxaloacetate to malate in the cytosol; the malate-alpha-ketoglutarate carrier then transports the malate into the mitochondria where mitochondrial malate dehydrogenase uses NAD to convert malate back to oxaloacetate; the electrons on the reduced NADH are then available for use in the electron transport chain; mitochondrial aspartate aminotransferase converts oxaloacetate to aspartate, and the glutamate-aspartate carrier transports the aspartate back to the cytosol to complete the cycle.

Identifier: GO:0043490
Synonyms: malate aspartate shuttle; malate/aspartate shuttle; malate:aspartate shuttle
Parent terms: is a NAD+ metabolic process
Aspect: biological process
Evidence codes: IEA electronic annotation

Genes annotated directly (3):
- slc25a12.L (solute carrier family 25 member 12 L homeolog): acts upstream of or within, IEA
- slc25a13.L (solute carrier family 25 member 13 L homeolog): acts upstream of or within, IEA
- slc25a13.S (solute carrier family 25 member 13 S homeolog): acts upstream of or within, IEA
